# vacuolar distribution: abnormal

Organism: Saccharomyces cerevisiae S288C
Source: Saccharomyces Genome Database phenotype annotations

The localization and placement of vacuoles within a cell or between separating cells.

Genes whose perturbation gives this phenotype (9):
- FAB1 (1-phosphatidylinositol-3-phosphate 5-kinase): conditional, classical genetics, elevated temperature (37°C), vacuolar segregation defect; high percentage of cells contain a vacuole that traverses mother and da PMID:9372916
- MDM20 (Mdm20p): null, classical genetics, defective vacuolar inheritance; 65% of large daughter cells do not contain vacuoles or contain only  PMID:12783868
- NAT3 (peptide alpha-N-acetyltransferase complex B subunit NAT3): null, classical genetics, defective vacuolar inheritance; 65% of large daughter cells do not contain vacuoles or contain only  PMID:12783868
- PHO80 (Pho80p): reduction of function, classical genetics, vacuolar inheritance defect PMID:7642701
- PHO81 (Pho81p): activation, classical genetics, vacuolar segregation defect; large-budded cells contain either no vacuole or small vacuoles in the b PMID:8929562; activation, classical genetics, vacuole inheritance defect PMID:20923977
- RTG2 (Rtg2p): null, classical genetics, fewer vacuoles per cell PMID:40456447
- VAC14 (Vac14p): conditional, classical genetics, elevated temperature (37°C), vacuolar segregation defect; high percentage of cells contain a vacuole that traverses mother and da PMID:9372916
- VAC7 (Vac7p): reduction of function, classical genetics, vacuolar segregation defect; 26% of cells contain a vacuole that traverses mother and daughter cells PMID:9372916; activation, classical genetics, vacuolar segregation defect; large-budded cells contain either no vacuoles or small vacuoles in the  PMID:8929562
- VAC8 (protein anchor VAC8): null, classical genetics, reduction in vacuole inheritance; emerging buds fail to acquire vacuoles from mother cells PMID:35216480
